Set: GYP5
Species: Saccharomyces cerevisiae
Database: YeastEnrichr library PPI Hubs BioGRID 2018
Set type: interaction partners of the named gene

Genes (62):
RVS167, EFG1, LSB3, CDC3, TSC11, PFD1, KEL1, RPG1, END3, NUM1, NUF2, PHO85, SSA1, SPC19, MPS2, NNF2, SSO1, PGD1, DIA4, HSP104, YTA6, SSA2, SPC25, YAP1, CDC28,
GYL1, TOR2, RPT4, RTG3, COY1, SPO21, KAR2, SPC110, ZIP1, MYO1, YSC84, RVS161, MYO2, SNX41, YGR130C, SMY1, RPT5, STE50, KAR3, KIN3, LSM2, NIP100, ARR1, STB2, CCR4,
SGF73, MUM2, PLP2, TOR1, SSE1, IMH1, PIN3, TUP1, GYP5, HDA2, GLY1, SKN7
